Organism: Xenopus tropicalis
Source: Alliance of Genome Resources disease annotations
Evidence codes: IEA electronic annotation

Associated genes (1):
- trmt10c (tRNA methyltransferase 10C, mitochondrial RNase P subunit): implicated via orthology, IEA based on TRMT10C (Hsa), rswl (Dme)

Disease: combined oxidative phosphorylation deficiency 30
A combined oxidative phosphorylation deficiency that has material basis in homozygous or compound heterozygous mutation in the TRMT10C gene on chromosome 3q12.3.
Identifier: DOID:0111471
Synonyms: COMBINED OXIDATIVE PHOSPHORYLATION DEFECT TYPE 30; COXPD30; TRMT10C-RELATED CONDITION
Parent terms: is a autosomal recessive disease; is a combined oxidative phosphorylation deficiency
